NR1D2 (nuclear receptor subfamily 1 group D member 2)
Homo sapiens, RegNetwork

Targets (6):
CUL1, NCOA5, NCOR1, NR1D1, RGN, UBE2I
